Organism: Homo sapiens
Source: PathWhiz, Enrichment Map gene sets

Genes (7):
- CHRM1 (cholinergic receptor muscarinic 1)
- GNAQ (G protein subunit alpha q)
- GNB1 (G protein subunit beta 1)
- GNGT1 (G protein subunit gamma transducin 1)
- HTR2C (5-hydroxytryptamine receptor 2C)
- PLCB1 (phospholipase C beta 1)
- TUB (TUB bipartite transcription factor)

Pathway: G-Protein Signaling Through Tubby Proteins
Identifier: PW090863
